# ZNF770 (zinc finger protein 770)

Organism: Homo sapiens
Source: ChEA3 tissue library, other lower GI
Content: genes co-expressed with the factor in samples of this tissue

Co-expressed genes (300):
FMR1, IPO7, ZBTB33, CGGBP1, FBXO11, GTF2A1, TMEM123, SLC25A36, ZBTB6, BMI1, SYNCRIP, CCNJ, PPP1CB, PURB, BBS10, SCOC, GABPA, FAM76B, ZBTB26, UBA5, ZDHHC17, TRUB1, MYSM1, NXT2, DCUN1D4,
TTC14, FAR1, DCAF17, LYSMD3, MANEA, MTX3, VPS26A, RANBP6, ELMOD2, SLC25A40, BCLAF1, DDX6, ACTR2, ZRANB2, TMEM263, RB1, ZNF24, SPCS3, SRSF10, CBFB, CNOT6, ZBTB41, RAD23B, SLC25A46, MICU2,
GXYLT1, CHIC1, SOCS4, UHMK1, PPP4R3B, AGL, DCK, ZNF117, EPM2AIP1, SMIM13, TIGD7, TMED7, GOLT1B, CPNE3, RPE, FAM8A1, FAM199X, NUDT21, STAM2, GNPDA2, RRM2B, INTS2, TRAPPC6B, HS2ST1, RP3-468K18.6,
QKI, IMPACT, AP1S2, TRAPPC13, TMX3, DCUN1D1, POLI, RCHY1, MBTD1, CTD-2623N2.3, LEMD3, COPS2, G3BP1, ERGIC2, NUFIP2, TSLIG3B, YAP1, CARNMT1, CMTR2, EXOC5, PRPF40A, ABCE1, RBAK, PTAR1, MIER1,
NAA30, SRP9, APPL1, IFT80, MIS12, ATAD1, NFYB, STT3B, RNF146, DSCC1, IREB2, SFPQ, UBA6, FOXD4L5, ARL15, ZNF354C, PCNP, ZNF92, RP13-210D15.8, DPP8, CDC50A, SRSF1, DIPK2A, TRIM60P18, SMARCAD1,
RP11-611L7.2, UFM1, UBA3, ATG4C, PCMTD2, AZIN1, USP1, UBE2E1, TMED10, UBXN7, FGFR1OP2, NHLRC3, LARP4, FAM13B, LANCL1, IGIP, TWF1, ALG6, RNF139, NEDD1, TBC1D15, C18orf54, CAPZA1, PCMTD1, GTF2H2C_2,
FKTN, GOLGA8J, NDFIP1, PAN3, MAP3K2, ZXDB, RBM27, SMARCA5, TLK1, CATSPERE, MSL2, CTD-2561J22.2, AGPS, EFCAB7, RP11-724O16.1, ETAA1, PDIK1L, ZNF326, RIMOC1, RAB5A, POT1, WDR36, B3GALNT1, HNRNPU, PRKAR1A,
TRMT1L, RWDD4, GPR180, VN1R83P, MBLAC2, ZNF25, SGPP1, UBE2D3, C2CD5, ZNF878, AC008914.1, ZHX1, PPP3R1, PPP2R5E, PAX6, TAS2R20, OSTCP1, ZNF146, ETNK1, RP11-562I5.1, HAUS6, AC069282.6, LRRC70, SLC30A9, ARPP19,
GOPC, FEM1C, YOD1, CERT1, TASOR, MARCHF5, CALM2P2, ZNF654, LRRC40, BIRC2, DDX3X, YIPF6, CLDN12, LIG4, ZNF726, ZNF449, ZNF572, CD46, RBM18, TMEM33, BNIP2, ANKRD13C, TAF5, PRPF39, CPSF6,
SAR1A, BNIP3P17, RP11-258C19.4, BZW1, ADAM10, XPO1, STXBP3, SNX14, CCDC82, TRMT13, RP11-255H23.5, RANP4, CHORDC1, SIRT1, RP11-397J20.1, TNPO1, RP11-488L18.4, RCOR3, ZNF107, RP11-242D8.2, PEX3, SERP1, RP11-210N13.1, DPY19L3, WDR26,
TMEM170B, SLC22A15, RP11-562I5.2, TMEM167A, TRIM23, ZFP1, DNAJB14, TMX1, ZBTB1, CASD1, BIVM, LZTFL1, NFYA, LTN1, YTHDC2, IKZF5, MOB1B, RBM26, BPNT2, FPGT, KLHL9, TMEM106B, VAMP4, TNKS2, ZFP2,
ARL1, YES1, ZMPSTE24, RP11-517P14.7, DENR, ORMDL1, KPNA3, PAIP1, PHF6, TAF1A, RP11-526D8.11, UBE2K, UBE2D1, PRDM10, CTAGE7P, SPIN3, ZNF670, TRNT1, KLHL28, PIGK, PTBP3, ZDHHC20, EIF1AX, SYPL1, ERI1
